Set: calcium-dependent phospholipase A2 activity
Species: Homo sapiens
Database: Harmonizome dataset GO Molecular Function Annotations 2025
Description: Catalysis of the reaction: phosphatidylcholine + H2O = 1-acylglycerophosphocholine + a carboxylate. This reaction requires Ca2+. (Gene Ontology, GO_0047498)
Link: http://amigo.geneontology.org/amigo/term/GO:0047498
Set type: molecular function
Association: gene-molecular function associations from curated gene annotations
Measurement: association by literature curation

Genes (17):
OC90, PLA2G10, PLA2G12A, PLA2G1B, PLA2G2A, PLA2G2C, PLA2G2D, PLA2G2E, PLA2G2F, PLA2G3, PLA2G4A, PLA2G4B, PLA2G4C, PLA2G4D, PLA2G4E, PLA2G4F, PLA2G5
